Organism: Homo sapiens
Source: Harmonizome dataset DISEASES Experimental Gene-Disease Association Evidence Scores
Set type: disease
Association: gene-disease associations by integrating evidence from experimental studies
Measurement: genetic association by data aggregation from genome-wide association and other genetic association studies

Genes (21):
PHACTR1 CELSR2 MRPS6 MIA3 SMARCA4 CXCL12 WDR12 C12orf42 MTARC1 RCSD1 SLC22A3 CLEC14A COL4A2 PPP4R2 TENM1 BAG3 LZTS1 LTA SETBP1 ADAMTS7 ZBTB17

Gene set: myopathy
A muscular disease in which the muscle fibers do not function resulting in muscular weakness. (Human Disease Ontology, DOID_423)
